Relations of Homo sapiens PSIP1 in MSigDB transcription factor motif sets, through Pathway Commons

PSIP1 has its expression controlled by ESRRA; ETS2; LEF1; LMO2; MAZ; MEIS1; MYOD1; PAX4; REPIN1; RORA; SOX9; SP1; SPI1; TCF3; TFAP4.